ERIODICTYOL
Homo sapiens, DSigDB

Evidence: ChEMBL activity

Targets (7):
- ALOX15 (arachidonate 15-lipoxygenase): Potency 10000.0 nM
- ALPG (alkaline phosphatase, germ cell): EC50 60300.0 nM
- ALPI (alkaline phosphatase, intestinal): EC50 50400.0 nM
- ALPL (alkaline phosphatase, biomineralization associated): EC50 81800.0 nM
- CYP3A4 (cytochrome P450 family 3 subfamily A member 4): Potency 39810.7 nM
- KDM4A (lysine demethylase 4A): Potency 79432.8 nM
- KDM4E (lysine demethylase 4E): Potency 28183.8 nM
